Vicia faba: curated Gene Ontology annotations
Source: UniProt-GOA
Evidence codes: EXP inferred from experiment; IPI physical interaction; ISS sequence or structural similarity

extracellular region (cellular component, GO:0005576)
- P21745 (Embryonic abundant protein VF30.1): located in, EXP PMID:24272345

mitochondrial inner membrane (cellular component, GO:0005743)
- COX3 (Cytochrome c oxidase subunit 3): located in, ISS
- MT-CYB (Cytochrome b): located in, ISS

nucleus (cellular component, GO:0005634)
- P93849 (Leghemoglobin 49): located in, ISS
- LBI (Leghemoglobin-1): located in, ISS
- LB29 (Leghemoglobin 29): located in, ISS

vacuolar lumen (cellular component, GO:0005775)
- VCINV (Acid beta-fructofuranosidase): located in, ISS

cytochrome-c oxidase activity (molecular function, GO:0004129)
- COX3: enables, ISS

protein binding (molecular function, GO:0005515)
- vfPIP (Dynein light chain): enables, IPI with UniProtKB:Q8H935 PMID:15980204
- Vfphot1a (non-specific serine/threonine protein kinase): enables, IPI with UniProtKB:Q4W5W8 PMID:15980204
